Organism: Homo sapiens
Source: Enrichr library CellMarker Augmented 2021
Set type: marker genes of a cell type
Resource: http://biocc.hrbmu.edu.cn/CellMarker/

Genes (9):
- CD14 (CD14 molecule)
- CD33 (CD33 molecule)
- CEACAM8 (CEA cell adhesion molecule 8)
- FCGR3A (Fc gamma receptor IIIa)
- FCGR3B (Fc gamma receptor IIIb)
- FUT4 (fucosyltransferase 4)
- IL3RA (interleukin 3 receptor subunit alpha)
- ITGAM (integrin subunit alpha M)
- ITGAX (integrin subunit alpha X)

Set: Immature Myeloid cell:Peripheral Blood
